# MELTF-AS1 (MELTF antisense RNA 1)

Organism: Homo sapiens
Source: LncTarD

Positively regulated targets (4):
- FOXM1 (forkhead box M1): Hepatocellular carcinoma, ceRNA(miR-134), cell proliferation(+);cell metastasis(+); PMID 32106369
- MMP14 (matrix metallopeptidase 14): Malignant glioma, ceRNA(miR-485-5p), tumor growth(+);apoptosis process(-);cell migration(+);cell invasion(+); PMID 31298339
- MYCBP (MYC binding protein): Colorectal cancer, ceRNA(miR-574-5p), cell proliferation(+);cell invasion(+);cell migration(+); PMID 31094023
- TCF4 (transcription factor 4): Osteoarthritis, ceRNA(miR-130a-3p), cell viability(-);apoptosis process(+);inflammatory response(+); PMID 31678554
